Organism: Sus scrofa
Source: Gene Ontology annotations
Aspect: molecular function
Evidence codes: IBA biological aspect of ancestor; IEA electronic annotation; ISS sequence or structural similarity

Genes annotated directly (1):
- SOD2 (superoxide dismutase 2): enables, IBA; IEA; ISS

Genes annotated directly: enables, IEA (40):
ABL1, ABL2, ANKLE1, B4GALT7, DCP2, DYRK2, EXD2, EXTL2, FAM20C, GALNT2, GALNT3, GALNT4, GYG1, LAP3, LARGE1, MGAT1, MGAT5, MGAT5B, MRE11, MTPAP, NPEPL1, NUDT16, NUDT7, NUDT8, PCK1,
PEPD, PIM1, POMGNT1, PPEF1, PPM1A, PPM1B, PPM1K, PPM1N, SMG6, TSSK3, WRN, XPNPEP1, XPNPEP3, XXYLT1, XYLT2

Genes annotated directly: enables, IEA; ISS (4):
- MGAT2 (alpha-1,6-mannosyl-glycoprotein 2-beta-N-acetylglucosaminyltransferase)
- ME1 (malic enzyme 1)
- IMPA1 (inositol monophosphatase 1)
- GALNT1 (polypeptide N-acetylgalactosaminyltransferase 1)

Genes annotated directly: enables, IBA (4):
ADPRM ARG1 ARG2 FEN1

GO term: manganese ion binding
Binding to a manganese ion (Mn).
Identifier: GO:0030145
Synonyms: manganese binding; Mn binding
Parent terms: is a transition metal ion binding
